Organism: Homo sapiens
Source: Harmonizome dataset MotifMap Predicted Transcription Factor Targets
Set type: transcription factor
Association: target gene-transcription factor associations predicted using known transcription factor binding site motifs
Measurement: association by computational motif search

Genes (103):
- ADGRB3 (adhesion G protein-coupled receptor B3)
- AGL (amylo-alpha-1,6-glucosidase and 4-alpha-glucanotransferase)
- AK5 (adenylate kinase 5)
- AOC2 (amine oxidase copper containing 2)
- ARHGAP31 (Rho GTPase activating protein 31)
- ARIH1 (ariadne RBR E3 ubiquitin protein ligase 1)
- ATF2 (activating transcription factor 2)
- ATP5MC1 (ATP synthase membrane subunit c locus 1)
- BCL9 (BCL9 transcription coactivator)
- CACNA1G-AS1 (CACNA1G antisense RNA 1)
- CACNB2 (calcium voltage-gated channel auxiliary subunit beta 2)
- CAVIN3 (caveolae associated protein 3)
- CCDC93 (CCC complex scaffolding subunit CCDC93)
- CCR6 (C-C motif chemokine receptor 6)
- CDH11 (cadherin 11)
- CDK16 (cyclin dependent kinase 16)
- CES2 (carboxylesterase 2)
- CHRD (chordin)
- CITED2 (Cbp/p300 interacting transactivator with ED-rich tail 2)
- CLUL1 (clusterin like 1)
- CNTF (ciliary neurotrophic factor)
- CPB1 (carboxypeptidase B1)
- DCLK2 (doublecortin like kinase 2)
- DHX35 (DEAH-box helicase 35)
- EGFLAM (EGF like, fibronectin type III and laminin G domains)
- EGOT (eosinophil granule ontogeny transcript)
- ELMO2 (engulfment and cell motility 2)
- ETNK2 (ethanolamine kinase 2)
- FBXL22 (F-box and leucine rich repeat protein 22)
- FHOD3 (formin homology 2 domain containing 3)
- GGT7 (gamma-glutamyltransferase 7)
- GK (glycerol kinase)
- GRIA1 (glutamate ionotropic receptor AMPA type subunit 1)
- INPP5A (inositol polyphosphate-5-phosphatase A)
- INPPL1 (inositol polyphosphate phosphatase like 1)
- ITGAX (integrin subunit alpha X)
- KATNBL1 (katanin regulatory subunit B1 like 1)
- LAMB2 (laminin subunit beta 2)
- LOXHD1 (lipoxygenase homology PLAT domains 1)
- LRRC32 (leucine rich repeat containing 32)
- LRRC7 (leucine rich repeat containing 7)
- LTB (lymphotoxin beta)
- MAP2K5 (mitogen-activated protein kinase kinase 5)
- MAP4 (microtubule associated protein 4)
- MARCHF3 (membrane associated ring-CH-type finger 3)
- MARCHF5 (membrane associated ring-CH-type finger 5)
- MAST2 (microtubule associated serine/threonine kinase 2)
- MIB1 (MIB E3 ubiquitin protein ligase 1)
- MIR196B (microRNA 196b)
- MIR2681 (microRNA 2681)
- MIR4729 (microRNA 4729)
- MIR759 (microRNA 759)
- MLLT3 (MLLT3 super elongation complex subunit)
- MPRIP (myosin phosphatase Rho interacting protein)
- NDP (norrin cystine knot growth factor NDP)
- NFYC (nuclear transcription factor Y subunit gamma)
- NHSL3 (NHS like 3)
- NOS2 (nitric oxide synthase 2)
- NRXN3 (neurexin 3)
- NTF3 (neurotrophin 3)
- P2RX1 (purinergic receptor P2X 1)
- PAK6 (p21 (RAC1) activated kinase 6)
- PALM2AKAP2 (PALM2 and AKAP2 fusion)
- PCNX2 (pecanex 2)
- PDE4D (phosphodiesterase 4D)
- PDE6B (phosphodiesterase 6B)
- PGGHG (protein-glucosylgalactosylhydroxylysine glucosidase)
- PIK3C3 (phosphatidylinositol 3-kinase catalytic subunit type 3)
- POLR3GL (RNA polymerase III subunit GL)
- POLR3H (RNA polymerase III subunit H)
- PRKAA2 (protein kinase AMP-activated catalytic subunit alpha 2)
- RARA (retinoic acid receptor alpha)
- RBX1 (ring-box 1)
- RCCD1 (RCC1 domain containing 1)
- RD3L (RD3 like)
- RFX3 (regulatory factor X3)
- RNF144B (ring finger protein 144B)
- SASH3 (SAM and SH3 domain containing 3)
- SHTN1 (shootin 1)
- SLC30A7 (solute carrier family 30 member 7)
- SLC43A2 (solute carrier family 43 member 2)
- SNORA30 (small nucleolar RNA, H/ACA box 30)
- SNORD45A (small nucleolar RNA, C/D box 45A)
- SNTG1 (syntrophin gamma 1)
- SNX27 (sorting nexin 27)
- SPEG (striated muscle enriched protein kinase)
- STK16 (serine/threonine kinase 16)
- SYPL2 (synaptophysin like 2)
- TAOK3 (TAO kinase 3)
- TBKBP1 (TBK1 binding protein 1)
- TBX5 (T-box transcription factor 5)
- TCP11L2 (t-complex 11 like 2)
- TET2 (tet methylcytosine dioxygenase 2)
- TMEM35A (transmembrane protein 35A)
- TPRG1 (tumor protein p63 regulated 1)
- USP25 (ubiquitin specific peptidase 25)
- USP8 (ubiquitin specific peptidase 8)
- VASP (vasodilator stimulated phosphoprotein)
- ZBTB7B (zinc finger and BTB domain containing 7B)
- ZEB2 (zinc finger E-box binding homeobox 2)
- ZNF219 (zinc finger protein 219)
- ZNF697 (zinc finger protein 697)
- ZRANB1 (zinc finger RANBP2-type containing 1)

Gene list: RORA_1
